Organism: Gallus gallus
Source: Gene Ontology annotations
Aspect: biological process
Evidence codes: IBA biological aspect of ancestor; IEA electronic annotation; ISS sequence or structural similarity

Genes annotated directly (4):
- ARF6 (ADP ribosylation factor 6): involved in, ISS; IEA
- LLGL1 (LLGL1, scribble cell polarity complex component): involved in, IBA; IEA
- NCKAP1L (NCK associated protein 1 like): involved in, IBA; IEA
- RHOQ (ras homolog family member Q): involved in, IBA; IEA

Genes annotated directly: involved in, IEA (5):
- EPB41 (erythrocyte membrane protein band 4.1)
- EPB41L3 (erythrocyte membrane protein band 4.1 like 3)
- DLG1 (discs large MAGUK scaffold protein 1)
- EPB41L2 (erythrocyte membrane protein band 4.1 like 2)
- EPB41L1 (erythrocyte membrane protein band 4.1 like 1)

Genes annotated directly: involved in, IBA (5):
- NCKAP1 (NCK associated protein 1)
- ARPC1B (actin related protein 2/3 complex subunit 1B)
- LLGL2 (LLGL2, scribble cell polarity complex component)
- ROCK2 (Rho associated coiled-coil containing protein kinase 2)
- ARPC1A (actin related protein 2/3 complex subunit 1A)

Further genes annotated to more specific terms (8):
- ACTR3 (ARP3 actin related protein 3 homolog)
- ANLN (anillin actin binding protein)
- ARPC2 (actin related protein 2/3 complex subunit 2)
- IQGAP2 (IQ motif containing GTPase activating protein 2)
- IQGAP3 (IQ motif containing GTPase activating protein 3)
- RACGAP1 (Rac GTPase activating protein 1)
- RTKN (rhotekin)
- VIL1 (villin 1)

GO term: cortical actin cytoskeleton organization
A process that is carried out at the cellular level which results in the assembly, arrangement of constituent parts, or disassembly of actin-based cytoskeletal structures in the cell cortex, i.e. just beneath the plasma membrane.
Identifier: GO:0030866
Synonyms: actin cortex stabilization; cortical actin cytoskeleton organisation; cortical actin cytoskeleton stabilization
Parent terms: is a actin cytoskeleton organization; is a cortical cytoskeleton organization
Child terms with annotated genes: actin cortical patch organization (2); actomyosin contractile ring organization (5); terminal web assembly (1)
